Disease: frontotemporal dementia and/or amyotrophic lateral sclerosis 7
Species: Rattus norvegicus
Database: Alliance of Genome Resources disease annotations
Description: A frontotemporal dementia and/or amyotrophic lateral sclerosis that has material basis in heterozygous mutation in CHMP2B on 3p11.2.
Identifier: DOID:0111227
Synonyms: ALS17; ALS17 (FORMERLY); amyotrophic lateral sclerosis 17; AMYOTROPHIC LATERAL SCLEROSIS 17 (FORMERLY); amyotrophic lateral sclerosis type 17; CHMP2B-RELATED
Parent terms: is a Frontotemporal Dementia and/or Amyotrophic Lateral Sclerosis
Evidence codes: IEA electronic annotation

Associated genes (2):
- Chmp2a (charged multivesicular body protein 2A): implicated via orthology, IEA based on DID4 (Sce)
- Chmp2b (charged multivesicular body protein 2B): implicated via orthology, IEA based on CHMP2B (Hsa)
